Compound: MMV006587
Species: Homo sapiens
Database: Probes & Drugs

Targets (6):
- ALDH1A1 (aldehyde dehydrogenase 1 family member A1): biochemical pActivity 4.4
- HPGD (15-hydroxyprostaglandin dehydrogenase): biochemical pActivity 4.55
- HTT (huntingtin): biochemical pActivity 4.8
- KDM4E (lysine demethylase 4E): biochemical pActivity 4.5
- LMNA (lamin A/C): biochemical pActivity 5.15
- MAPT (microtubule associated protein tau): biochemical pActivity 4.8
